GO term: interleukin-1 receptor binding
Species: Homo sapiens
Database: Gene Ontology annotations
Description: Binding to an interleukin-1 receptor.
Identifier: GO:0005149
Parent terms: is a cytokine receptor binding; is a growth factor receptor binding
Child terms with annotated genes: interleukin-1, type I receptor binding (2); interleukin-1, type II receptor binding (2)
Aspect: molecular function
Evidence codes: IDA direct assay; IEA electronic annotation; IPI physical interaction; NAS non-traceable author statement; TAS traceable author statement

Genes annotated directly (8):
- TLR5 (toll like receptor 5): enables, IPI with SIGIRR PMID:12925853
- IL1B (interleukin 1 beta): enables, NAS PMID:1919436; IEA
- TLR9 (toll like receptor 9): enables, IPI with SIGIRR PMID:12925853
- IL37 (interleukin 37): enables, TAS PMID:10625660; NAS PMID:10744718; IEA
- IL36B (interleukin 36 beta): enables, TAS PMID:10625660; NAS PMID:10744718
- TRIP6 (thyroid hormone receptor interactor 6): enables, IDA PMID:15657077
- IL1RN (interleukin 1 receptor antagonist): enables, IDA PMID:2137200; IEA
- IL36A (interleukin 36 alpha): enables, NAS PMID:10625660

Genes annotated directly: enables, IEA (6):
IL36G IL1A IL38 MYD88 IRAK4 IL36RN

Further genes annotated to more specific terms (2):
ERAP1, TOLLIP
